Organism: Drosophila melanogaster
Source: FlyBase phenotype annotations (phenotypic class, or the anatomical structure affected)

Genes whose perturbation gives this phenotype (18):
- abd-A (abdominal A): abd-A<M1> PMID:1353440
- aos (argos): aos<hs.PSa> PMID:8608867; aos<257> PMID:8608867
- ato (atonal): ato<1> PMID:8917575
- btd (buttonhead): btd<XO> PMID:8892232; btd<XG> PMID:8892232; btd<XA> PMID:8892232
- drk (downstream of receptor kinase): drk<unspecified> PMID:9056779
- Egfr (Epidermal growth factor receptor): Egfr<f6> PMID:9056779
- gcm (glial cells missing): gcm<ΔP1> PMID:7553843
- hth (homothorax): hth<dtl-H321> PMID:8060613; hth<dtl-J186> PMID:8060613
- insc (inscuteable): insc<3> PMID:7615665
- lola (longitudinals lacking): lola<2B13> PMID:8050351; lola<5D2> PMID:8050351
- Nrg (Neuroglian): Nrg<l10> (heat sensitive) PMID:9058324
- pnt (pointed): pnt<07825Δ78> PMID:9056779
- Ras85D (Ras oncogene at 85D): Ras85D<e2F> PMID:9056779
- rho (rhomboid): rho<hs.PSt> PMID:9056779; rho<6> PMID:8608867; rho<6> PMID:9056779
- rib (ribbon): rib<1> PMID:9286684
- Sos (Son of sevenless): Sos<unspecified> PMID:9056779
- spi (spitz): spi<unspecified> PMID:9056779
- vvl (ventral veins lacking): vvl<H76> PMID:8060613; vvl<H599> PMID:8060613; vvl<M638> PMID:8060613

Phenotype: abdominal 4 lateral pentascolopidial chordotonal organ lch5
Any abdominal lateral pentascolopidial chordotonal organ lch5 (FBbt:00002831) that is part of some abdominal segment 4 (FBbt:00000025).
Identifier: FBbt:00002835
Parent terms: is a abdominal lateral pentascolopidial chordotonal organ lch5; part of larval abdominal segment 4
